Organism: Bos taurus
Source: Gene Ontology annotations
Aspect: cellular component
Evidence codes: IBA biological aspect of ancestor; IEA electronic annotation; ISS sequence or structural similarity

Genes annotated directly (4):
- APOB (apolipoprotein B): part of, IEA
- APOC2 (apolipoprotein C2): part of, IBA
- APOC3 (apolipoprotein C3): part of, IBA
- APOE (apolipoprotein E): part of, IEA; ISS

GO term: intermediate-density lipoprotein particle
A triglyceride-rich lipoprotein particle that typically contains APOB100, APOE and APOCs and has a density of 1.006-1.019 g/ml and a diameter of between 25-30 nm. IDL particles are found in blood and are formed by the delipidation of very-low-density lipoprotein particles (VLDL). IDL particles are removed from blood by the liver, following binding to the APOE receptor, or are converted to low-density lipoprotein (LDL).
Identifier: GO:0034363
Synonyms: IDL complex; IDL particle; intermediate-density lipoprotein complex
Parent terms: is a triglyceride-rich plasma lipoprotein particle
